# CLCN6-related childhood-onset progressive neurodegeneration-peripheral neuropathy syndrome

Organism: Homo sapiens
Source: Orphanet rare diseases and associated genes

A rare genetic neurodegenerative disease characterized by childhood-onset severe developmental delay with regression, poor motor development, speech impairment and hypotonia due to CLCN6 mutations. Most of the patients have vision abnormalities, respiratory system abnormalities (including chronic respiratory insufficiency that may lead to ventilator dependency and/or tracheostomy) and feeding difficulties (percutaneous endoscopic gastronomy). Skin abnormalities including hyperhidrosis can be present.

Associated genes (1):
- CLCN6 (Cl-/H+ antiporter 6): disease-causing germline mutation(s), PMID:33217309

Identifier: ORPHA:610573
Parent terms: is a Rare hereditary neurologic disease with peripheral neuropathy; is a Genetic neurodegenerative disease; is a Rare syndromic intellectual disability without multiple congenital anomalies/dysmorphic syndrome; is a Rare neurodegenerative disease
